GO term: behavioral response to cocaine
Species: Mus musculus
Database: Gene Ontology annotations
Description: Any process that results in a change in the behavior of an organism as a result of a cocaine stimulus.
Identifier: GO:0048148
Synonyms: behavioural response to cocaine
Parent terms: is a adult behavior; part of response to cocaine
Aspect: biological process
Evidence codes: IDA direct assay; IEA electronic annotation; IMP mutant phenotype; ISO sequence orthology

Genes annotated directly (15):
- Drd2 (dopamine receptor D2): acts upstream of or within, IMP PMID:17426149
- Adra1b (adrenergic receptor, alpha 1b): acts upstream of or within, IMP PMID:11923452
- Fadd (Fas associated via death domain): involved in, IEA
- Parp1 (poly (ADP-ribose) polymerase family, member 1): acts upstream of or within, IMP PMID:24449909
- Cdk5 (cyclin dependent kinase 5): acts upstream of or within, IMP PMID:18032670
- Drd3 (dopamine receptor D3): involved in, IMP PMID:10432116; ISO; IEA
- Fosb (Fos B proto-oncogene, AP-1 transcription factor subunit): involved in, IEA
- Sdk1 (sidekick cell adhesion molecule 1): acts upstream of or within, IDA PMID:24449909
- Drd1 (dopamine receptor D1): acts upstream of or within, IMP PMID:16014726 | involved in, ISO
- Mapre3 (microtubule-associated protein, RP/EB family, member 3): involved in, IEA
- Ehmt2 (euchromatic histone lysine N-methyltransferase 2): acts upstream of or within, IMP PMID:24584053
- Homer1 (homer scaffolding protein 1): acts upstream of or within, IMP PMID:15294147
- Ppp1r1b (protein phosphatase 1, regulatory inhibitor subunit 1B): acts upstream of or within, IMP PMID:18496528
- Drd4 (dopamine receptor D4): acts upstream of or within, IMP PMID:12783155; IMP PMID:9323127
- Homer2 (homer scaffolding protein 2): acts upstream of or within, IMP PMID:15294147

Genes annotated directly: involved in, ISO; IEA (4):
Cartpt, Htr2a, Oprk1, Slc6a4

Genes annotated directly: involved in, ISO (6):
Crebbp, Bdnf, Nos1, Crhr1, Oprl1, Snca
